GO term: cell communication
Species: Candida tropicalis MYA-3404
Database: Gene Ontology annotations
Description: Any process that mediates interactions between a cell and its surroundings. Encompasses interactions such as signaling or attachment between one cell and another cell, between a cell and an extracellular matrix, or between a cell and any other aspect of its environment.
Identifier: GO:0007154
Parent terms: is a cellular process
Child terms with annotated genes: response to pheromone regulating conjugation with mutual genetic exchange (1); signal transduction (148); cell-cell signaling (5)
Aspect: biological process
Evidence codes: IEA electronic annotation

Genes annotated directly: acts upstream of or within, IEA (15):
CTRG_00849, CTRG_03784, CTRG_04258, CTRG_05481, CTRG_05430, SNX4, VPS17, CTRG_04876, CTRG_01214, CTRG_03018, BEM1, BEM3, CTRG_02109, CTRG_00319, CTRG_04259

Further genes annotated to more specific terms (152):
HOG1 YPT52 VPS21 CTRG_02911 CKB1 TEL1 MEC1 KIS1 SSK1 MKC1 IRA2 GSP1 CTRG_05289 CTRG_02793 HAC1 SKO1 RIM15 ROM2 DCP2 RHO1 RAC1 PHO84 BEM2 CNB1 SEC4
CYR1 HST7 RTG3 TEM1 STE50 CDC5 MDS3 IRE1 HSP90 TRX1 CHK1 PBS2 CRZ1 SAC7 STE2 SUR7 GIN1 SLN1 SFL1 ARL1 CAG1 BUB2 YRB1 CTRG_03964 STE4
DCK1 YPD1 DFI1 STE18 GPA2 LRG1 GPR1 RTS1 LTE1 STT4 KIS2 CPP1 YPT72 CKB2 CTRG_02403 PIKA SSK2 CTRG_04858 CDC24 ECM25 RGD1 NRG1 GLC7 DCK2 MOH1
SKN7 CTRG_05655 IQG1 ARL3 SRR1 RHB1 ASC1 SSY1 ARF2 CTRG_06238 SNF7 RGA2 CPH1 RAS2 SGO1 BUB1 PDE2 CMP1 ERG251 FUN31 CTRG_04392 RAS1 CEK1 YPT7 FAR1
ARF1 CST20 DDC1 HMS1 CTRG_03920 MAD2 CRL1 PTP3 RHO2 BUD2 CDC42 RSR1 RHO3 YPT53 SDS22 SSU81 IML1 MEC3 NIK1 YPT31 MEP2 BUD5 CZF1 ARF3 INP51
ZCF23 RAD53 CTRG_04268 CTRG_04632 BCY1 CTRG_05775 YPT1 PKC1 RCN1 CDC55 VPS34 SST2 CTRG_03129 CTRG_02445 RAD9 CKA2 HGT4 CSC25 STE3 CTRG_00616 RIM101 SIT4 MPS1 HST6 MSS4
ZCF11 PLC1
